# SYNOVIAL CELL

Organism: Homo sapiens
Source: Enrichr library TISSUES Curated 2025
Set type: genes or proteins expressed in a tissue or cell type
Resource: https://tissues.jensenlab.org/Search

Genes (40):
DDX49, ZNF225, HOMER1, ITGB2, MON1A, FKBP7, ARTN, KDELR3, SELENBP1, CENPL, ZNF773, CDK5RAP3, VTA1, SYNE3, AOAH, SCAMP5, IKZF5, MEDAG, MEI1, ECM1, RNF103-CHMP3, TREM1, VOPP1, FAAP20, DPP7,
FCRLB, PPP1R18, ANTXR2, ARRDC2, PAPLN, RNF166, OLR1, DMGDH, ZNF385B, MMP1, CRLF3, PLPPR2, PPP1CA, CHMP6, CST3
